# thymoma

Organism: Homo sapiens
Source: Harmonizome dataset DISEASES Text-mining Gene-Disease Association Evidence Scores
Set type: disease
Association: gene-disease associations from automated text-mining of biomedical literature
Measurement: association by text-mining

A thymus cancer that derives_from epithelial cells located_in the thymus. The tumor cells in a thymoma look similar to the normal cells of the thymus, grow slowly, and rarely spread beyond the thymus. (Human Disease Ontology, DOID_3275)

Genes (308):
TTN MUSK DPYSL5 AKT1 RYR1 TSR1 CD4 CD5 KCNA4 IL2 THY1 AKT2 AIRE STK16 NOB1 AMPH NMT1 LRP4 DPYSL4 NMS SMUG1 PIK3CA TRAC MTOR OMG
LDHB EGFR HLA-B B3GAT1 KRT5 PIGB ACHE LGI1 NR3C1 MNT GAD2 PNMA2 ZBTB7B PDCD7 DOK7 BCHE TP53 PTEN CD99 CD7 MTCH1 PTPRC SMAD1 DHDH CD34
MMP10 CD58 ARHGAP44 LCK HLA-E DSG3 FOXO1 BRAF IL1A CTLA4 MAPK3 DAP3 TRPC3 SYP PPP1R7 CNTNAP2 DNTT TMSB4X EIF4EBP1 RAD17 IL5 NKX2-1 CHRNA1 CD79A CD28
HRAS HLA-DQA1 NDUFA5 CD19 EEF1A2 TRIB3 CAMP INS NPB PRSS16 CD48 CAPN7 CD69 IRS2 SNED1 HAVCR2 CALB2 INSR FOXN1 RGS3 SST KIT PTPN22 MEN1 PPARGC1A
VNN2 SC5D CEMP1 PPL LMF1 SRRM1 TMX1 SYT1 EVPL CD40 MUC15 CHGA GMFB MS4A3 EFEMP1 LPXN SOX1 PHYH ALPG IL1B IFNA1 CYS1 RAPSN PAX8 KCNA6
MSC TBC1D1 PLEK PTPRA PPP1R3A TAP1 CST7 CALCA AKAP4 CXCR5 ALPP ALPL EFNA2 NRAS TBC1D4 IRS1 MDM4 POMC CD8A CHRNG HLA-A SLC38A4 JUN GABPB1 SLC4A3
PRKAA2 DSG1 CD38 ZNF185 ENO2 SGK3 MMP11 GNA15 IL4 MYL2 KRAS AGPAT2 SYT2 NKX6-1 DNER RND1 GNA11 MTA2 TG DYNLT1 BSCL2 SLC2A1 ATL2 STIM1 PRKACA
AQP4 BCL2 GIN1 HAS2 AKT3 MAP3K8 TFRC GAPDH CRKL KLRA1P SLC9A2 PHLPP2 CD247 DEPTOR SALL4 RPS6KB1 CACNA1S GZMK CRMP1 FOXP3 SRC PPARG ETS1 STPG1 ERBB2
GNAT3 CD86 SLC2A4 FYN SPATA21 ITCH RAD51B OAT HDLBP TNFSF4 KRT7 PIK3CG MIR185 SLC9A5 CSF2 EP400 PLVAP CHRNA4 TCHH IL7R NHERF2 CIITA TNFAIP6 CHD4 PIK3R2
SRPRA SEMA7A PIGA CD44 TXN MB SLC9A9 TAB1 FOSL1 PTGES2 BIN3 CD1A KRT20 KRT84 SGK1 CITED2 PIR PCK2 TGFB1 AVP GIPC1 EPOR CHRND PPP1R9B NOTCH1
GCM2 TLR4 FOS FBXO32 HLA-DQB1 CORT INHBA HLA-DQA2 GPR17 RRAS CD6 CD55 OPCML ZBTB7A IL2RA KCNA2 DPYD CREB1 SPRY2 KARS1 DSP CELSR3 LAMP2 TIMP2 SPN
PPARD SULT1E1 ITGA4 CTNND1 IVL KRT14 HSD17B1P1 STS PDPN MAML2 KITLG ACOT13 S100A9 PCNA TXNL1 FSCN3 FSCN2 VCAM1 ESR1 FSCN1 CDKN1B PTHLH NGFR PTGER4 MMP7
PTH PGR NGF NAPSA CDX2 BIRC5 ESR2 CD68
